Organism: Homo sapiens
Source: Institute of Bioinformatics, Enrichment Map gene sets

Genes (15):
CCL25, CD226, EZR, FOXO1, GSK3B, ITGA4, ITGB7, MADCAM1, MAPK1, MAPK14, MAPK3, MAPK8, MSN, RDX, RPS6KB1

Pathway: CCR9
